nuclear-transcribed mRNA catabolic process, 3'-5' exonucleolytic nonsense-mediated decay
Saccharomyces cerevisiae S288C, Gene Ontology annotations

The chemical reactions and pathways resulting in the breakdown of the nuclear-transcribed mRNA transcript body of an mRNA in which an amino-acid codon has changed to a nonsense codon; occurs when the 3' end is not protected by a 3'-poly(A) tail; degradation proceeds in the 3' to 5' direction.

Identifier: GO:0070478
Synonyms: 3'-5' NMD; 3'-5' nonsense-mediated decay; 3'-5' nonsense-mediated mRNA decay; nuclear-transcribed mRNA breakdown, 3'-5' exonucleolytic nonsense-mediated decay; nuclear-transcribed mRNA catabolism, 3'-5' exonucleolytic nonsense-mediated decay; nuclear-transcribed mRNA degradation, 3'-5' exonucleolytic nonsense-mediated decay
Parent terms: is a nuclear-transcribed mRNA catabolic process, nonsense-mediated decay
Aspect: biological process
Evidence codes: IBA biological aspect of ancestor; IGI genetic interaction; IMP mutant phenotype; NAS non-traceable author statement

Genes annotated directly (8):
- NMD2 (Nmd2p): involved in, IGI with XRN1 PMID:12881429; NAS PMID:1569946
- SKI3 (SKI complex subunit tetratricopeptide repeat protein SKI3): involved in, IGI with DCP1 PMID:12881429; IMP PMID:12881429
- SKI2 (SKI complex RNA helicase subunit SKI2): involved in, IGI with DCP1 PMID:12769863; IGI with DCP1 PMID:12881429; IMP PMID:12881429; IBA
- UPF3 (Upf3p): involved in, IGI with XRN1 PMID:12881429; NAS PMID:1569946
- SKI8 (SKI complex subunit WD repeat protein SKI8): involved in, IGI with DCP1 PMID:12881429; IMP PMID:12881429
- SKI7 (Ski7p): involved in, IGI with DCP1 PMID:12769863; IGI with DCP1 PMID:12881429; IMP PMID:12881429
- SKI6 (exosome non-catalytic core subunit SKI6): involved in, IGI with DCP1 PMID:12769863; IGI with DCP1 PMID:12881429; IMP PMID:12881429
- NAM7 (ATP-dependent RNA helicase NAM7): involved in, IGI with DCP1 PMID:12769863; IGI with XRN1 PMID:12881429; IMP PMID:12881429; NAS PMID:1569946

Complexes and other annotated entities (1):
- Nonsense-mediated decay complex: involved in, NAS PMID:1569946
